Relations of Homo sapiens ANKRD39 in curated interaction databases, through Pathway Commons

ANKRD39 interacts with AASDHPPT (BioGRID) [PMID 33961781]; ADO (BioGRID) [PMID 33961781]; APP (BioGRID) [PMID 21832049]; ATG3 (BioGRID) [PMID 33961781]; ATG7 (BioGRID) [PMID 33961781]; BAG3 (BioGRID) [PMID 23824909]; BLVRA (BioGRID) [PMID 33961781]; CDC25C (BioGRID) [PMID 35271311]; CDK2 (BioGRID) [PMID 33961781]; CKS1B (BioGRID) [PMID 33961781]; COPS2 (BioGRID) [PMID 33961781]; COPS3 (BioGRID) [PMID 33961781]; COPS4 (BioGRID) [PMID 33961781]; COPS5 (BioGRID) [PMID 33961781]; COPS6 (BioGRID) [PMID 33961781]; COPS7A (BioGRID) [PMID 33961781]; COPS7B (BioGRID) [PMID 33961781]; COPS8 (BioGRID) [PMID 33961781]; CRYZL1 (BioGRID) [PMID 33961781]; CUL1 (BioGRID) [PMID 33961781]; CUL2 (IntAct/BioGRID) [PMID 21145461, 33961781]; CUL3 (IntAct/BioGRID) [PMID 21145461, 28514442, 33961781, 34591642, 35563538]; CUL4B (IntAct/BioGRID) [PMID 21145461, 33961781]; DDB2 (BioGRID) [PMID 33961781]; DNPEP (BioGRID) [PMID 33961781].
ANKRD39 interacts with FBXO10 (BioGRID) [PMID 33961781]; FBXO17 (BioGRID) [PMID 33961781]; FBXO7 (BioGRID) [PMID 33961781]; FBXW4 (BioGRID) [PMID 33961781]; FLAD1 (BioGRID) [PMID 33961781]; GLDC (BioGRID) [PMID 33961781]; GNB1L (BioGRID) [PMID 33961781]; GPS1 (BioGRID) [PMID 33961781]; HERC4 (BioGRID) [PMID 33961781]; HIF1AN (BioGRID) [PMID 26972000, 33961781]; HNRNPLL (BioGRID) [PMID 33961781]; KCTD21 (BioGRID) [PMID 33961781]; KLHL42 (BioGRID) [PMID 33961781]; KLHL8 (BioGRID) [PMID 33961781]; LANCL2 (BioGRID) [PMID 33961781]; MED18 (BioGRID) [PMID 35271311]; MTMR6 (BioGRID) [PMID 33961781]; NAE1 (BioGRID) [PMID 33961781]; NEDD8-MDP1 (BioGRID) [PMID 35271311]; NMD3 (BioGRID) [PMID 33961781]; PITHD1 (BioGRID) [PMID 33961781]; PLS1 (BioGRID) [PMID 33961781]; POLD1 (BioGRID) [PMID 33961781]; PPP2CA (BioGRID) [PMID 33961781]; PTPN11 (BioGRID) [PMID 33961781].
ANKRD39 interacts with RBM14 (BioGRID) [PMID 33961781]; RRM1 (BioGRID) [PMID 33961781]; SERPINB8 (BioGRID) [PMID 33961781]; SKP2 (BioGRID) [PMID 33961781]; SLK (BioGRID) [PMID 33961781]; SRSF1 (BioGRID) [PMID 35271311]; TBCE (BioGRID) [PMID 33961781]; THNSL1 (BioGRID) [PMID 33961781]; TPP2 (BioGRID) [PMID 33961781]; TRIM55 (BioGRID) [PMID 31391242]; TRIM63 (BioGRID) [PMID 31391242]; TRIM65 (BioGRID) [PMID 33961781]; UBA3 (BioGRID) [PMID 33961781]; UBA6 (BioGRID) [PMID 33961781]; UHRF1 (BioGRID) [PMID 33961781]; WDR45B (BioGRID) [PMID 33961781]; ZC3HAV1L (BioGRID) [PMID 33961781]; ZC3HC1 (BioGRID) [PMID 33961781]; ZNF703 (BioGRID) [PMID 33961781].